Transcription factor: Pparg (peroxisome proliferator activated receptor gamma)
Species: Mus musculus
Database: TFLink, small-scale evidence

Targets (82):
- Abcg1 (ATP binding cassette subfamily G member 1): chromatin immunoprecipitation assay, inferred by curator [GTRD, TRED]; PMID 27924024, 17202159
- Acaa1a (acetyl-Coenzyme A acyltransferase 1A): chromatin immunoprecipitation assay, inferred by curator [GTRD, TRED]; PMID 27924024, 17202159
- Acox1 (acyl-Coenzyme A oxidase 1, palmitoyl): chromatin immunoprecipitation assay, inferred by curator [GTRD, TRED]; PMID 27924024, 17202159
- Acsl1 (acyl-CoA synthetase long-chain family member 1): chromatin immunoprecipitation assay, inferred by curator [GTRD, TRED]; PMID 27924024, 17202159
- Adipoq (adiponectin, C1Q and collagen domain containing): chromatin immunoprecipitation assay, inferred by curator [GTRD, TRRUST]; PMID 25896661, 29087512, 27924024, 20007851
- Angptl4 (angiopoietin-like 4): chromatin immunoprecipitation assay, inferred by curator [GTRD, TRED, TRRUST]; PMID 15190076, 27924024, 14570927, 17202159, 29087512, 19934321
- Apoe (apolipoprotein E): chromatin immunoprecipitation assay, inferred by curator [GTRD, TRED]; PMID 27924024, 17202159
- Atp2a2 (ATPase, Ca++ transporting, cardiac muscle, slow twitch 2): chromatin immunoprecipitation assay, inferred by curator [GTRD, TRED, TRRUST]; PMID 17202159, 22240811, 29087512, 27924024
- Bcl2 (B cell leukemia/lymphoma 2): chromatin immunoprecipitation assay, inferred by curator [GTRD, TRED]; PMID 27924024, 17202159
- Bco1 (beta-carotene oxygenase 1): chromatin immunoprecipitation assay, inferred by curator [GTRD, TRED]; PMID 27924024, 17202159
- C1qtnf3 (C1q and tumor necrosis factor related protein 3): chromatin immunoprecipitation assay, inferred by curator [GTRD, TRED, TRRUST]; PMID 17202159, 29087512, 27924024, 15157741
- Casp3 (caspase 3): chromatin immunoprecipitation assay, inferred by curator [GTRD, TRED]; PMID 27924024, 17202159
- Cat (catalase): chromatin immunoprecipitation assay, inferred by curator [GTRD, TRRUST]; PMID 29087512, 20075562, 27924024
- Cav1 (caveolin 1, caveolae protein): chromatin immunoprecipitation assay, inferred by curator [GTRD, TRRUST]; PMID 20368353, 29087512, 27924024
- Ccnd1 (cyclin D1): chromatin immunoprecipitation assay, inferred by curator [GTRD, TRRUST]; PMID 14764597, 29087512, 27924024
- Cidea (cell death-inducing DNA fragmentation factor, alpha subunit-like effector A): chromatin immunoprecipitation assay, inferred by curator [GTRD, TRRUST]; PMID 17462989, 29087512, 27924024
- Cidec (cell death-inducing DFFA-like effector c): chromatin immunoprecipitation assay, inferred by curator [GTRD, TRRUST]; PMID 18845124, 29087512, 27924024
- Cops5 (COP9 signalosome subunit 5): chromatin immunoprecipitation assay, inferred by curator [GTRD, TRRUST]; PMID 27924024, 29087512, 18593980
- Csf1 (colony stimulating factor 1 (macrophage)): chromatin immunoprecipitation assay, inferred by curator [GTRD, TRRUST]; PMID 18566389, 29087512, 27924024
- Csf2 (colony stimulating factor 2 (granulocyte-macrophage)): chromatin immunoprecipitation assay, inferred by curator [GTRD, TRRUST]; PMID 18566389, 29087512, 27924024
- Dbi (diazepam binding inhibitor): chromatin immunoprecipitation assay, inferred by curator [GTRD, TRED, TRRUST]; PMID 17202159, 12015306, 29087512, 27924024
- Egr1 (early growth response 1): chromatin immunoprecipitation assay, inferred by curator [GTRD, TRED, TRRUST]; PMID 17202159, 29087512, 27924024, 12468449
- Fabp2 (fatty acid binding protein 2, intestinal): chromatin immunoprecipitation assay, inferred by curator [GTRD, TRED]; PMID 27924024, 17202159
- Fabp4 (fatty acid binding protein 4, adipocyte): chromatin immunoprecipitation assay, inferred by curator [GTRD, TRED, TRRUST]; PMID 20194623, 21047783, 17541509, 27924024, 17202159, 29087512
- Fabp5 (fatty acid binding protein 5, epidermal): chromatin immunoprecipitation assay, inferred by curator [GTRD, TRED]; PMID 27924024, 17202159
- Fgf1 (fibroblast growth factor 1): chromatin immunoprecipitation assay, inferred by curator [GTRD, TRRUST]; PMID 27924024, 29087512, 22522926
- Fn1 (fibronectin 1): chromatin immunoprecipitation assay, inferred by curator [GTRD, TRED]; PMID 27924024, 17202159
- Gata3 (GATA binding protein 3): chromatin immunoprecipitation assay, inferred by curator [GTRD, TRED]; PMID 27924024, 17202159
- Gck (glucokinase): chromatin immunoprecipitation assay, inferred by curator [GTRD, TRRUST]; PMID 27924024, 29087512, 11872666
- Gys2 (glycogen synthase 2): chromatin immunoprecipitation assay, inferred by curator [GTRD, TRRUST]; PMID 29087512, 27924024, 17437057
- Hgf (hepatocyte growth factor): chromatin immunoprecipitation assay, inferred by curator [GTRD, TRED, TRRUST]; PMID 17202159, 27924024, 29087512, 11292834
- Hmox1 (heme oxygenase 1): chromatin immunoprecipitation assay, inferred by curator [GTRD, TRRUST]; PMID 29087512, 27924024, 12006176
- Ifng (interferon gamma): inferred by curator [TRRUST]; PMID 29087512, 15187132
- Il2 (interleukin 2): inferred by curator [TRRUST]; PMID 16611855, 29087512, 15284281
- Il4 (interleukin 4): chromatin immunoprecipitation assay, inferred by curator [GTRD, TRED, TRRUST]; PMID 17202159, 29087512, 27924024, 14573767
- Insr (insulin receptor): chromatin immunoprecipitation assay, inferred by curator [GTRD, TRRUST]; PMID 18310298, 29087512, 27924024
- Klf5 (Kruppel-like transcription factor 5): chromatin immunoprecipitation assay, inferred by curator [GTRD, TRRUST]; PMID 16102021, 29087512, 27924024
- Ldaf1 (lipid droplet assembly factor 1): chromatin immunoprecipitation assay, inferred by curator [GTRD, TRED, TRRUST]; PMID 17202159, 29087512, 27924024, 15589683
- Lipe (lipase E, hormone sensitive type): chromatin immunoprecipitation assay, inferred by curator [GTRD, TRRUST]; PMID 27924024, 29087512, 17134676
- Lpl (lipoprotein lipase): chromatin immunoprecipitation assay, inferred by curator [GTRD, TRED]; PMID 27924024, 17202159
- Maf (MAF bZIP transcription factor): chromatin immunoprecipitation assay, inferred by curator [GTRD, TRRUST]; PMID 29087512, 27924024, 14521912
- Med1 (mediator complex subunit 1): chromatin immunoprecipitation assay, inferred by curator [GTRD, TRED]; PMID 27924024, 17202159
- Mmp3 (matrix metallopeptidase 3): inferred by curator [TRED]; PMID 17202159
- Mstn (myostatin): chromatin immunoprecipitation assay, inferred by curator [GTRD, TRRUST]; PMID 18334608, 29087512, 27924024
- Muc1 (mucin 1, transmembrane): inferred by curator [TRRUST]; PMID 15572671, 29087512
- Ncoa1 (nuclear receptor coactivator 1): chromatin immunoprecipitation assay, inferred by curator [GTRD, TRED]; PMID 27924024, 17202159
- Nfkb1 (nuclear factor of kappa light polypeptide gene enhancer in B cells 1, p105): chromatin immunoprecipitation assay, inferred by curator [GTRD, TRED]; PMID 27924024, 17202159
- Nos2 (nitric oxide synthase 2, inducible): chromatin immunoprecipitation assay, inferred by curator [GTRD, TRED]; PMID 27924024, 17202159
- Nr1h3 (nuclear receptor subfamily 1, group H, member 3): chromatin immunoprecipitation assay, inferred by curator [GTRD, TRED]; PMID 27924024, 17202159
- Paqr7 (progestin and adipoQ receptor family member VII): chromatin immunoprecipitation assay, inferred by curator [GTRD, TRED, TRRUST]; PMID 17202159, 29087512, 27924024, 15589683
- Pcx (pyruvate carboxylase): inferred by curator [TRRUST]; PMID 15917242, 29087512
- Pdk4 (pyruvate dehydrogenase kinase, isoenzyme 4): chromatin immunoprecipitation assay, inferred by curator [GTRD, TRED]; PMID 27924024, 17202159
- Pdx1 (pancreatic and duodenal homeobox 1): inferred by curator [TRRUST]; PMID 18718916, 29087512
- Pex11a (peroxisomal biogenesis factor 11 alpha): chromatin immunoprecipitation assay, inferred by curator [GTRD, TRED]; PMID 27924024, 17202159
- Plin1 (perilipin 1): chromatin immunoprecipitation assay, inferred by curator [GTRD, TRRUST]; PMID 29087512, 15111493, 27924024
- Plin2 (perilipin 2): chromatin immunoprecipitation assay, inferred by curator [GTRD, TRRUST]; PMID 19383873, 29087512, 27924024
- Plin4 (perilipin 4): chromatin immunoprecipitation assay, inferred by curator [GTRD, TRED, TRRUST]; PMID 17202159, 29087512, 15111493, 27924024
- Plin5 (perilipin 5): chromatin immunoprecipitation assay, inferred by curator [GTRD, TRRUST]; PMID 29087512, 27924024, 20643096
- Pltp (phospholipid transfer protein): chromatin immunoprecipitation assay, inferred by curator [GTRD, TRED]; PMID 27924024, 17202159
- Ppargc1a (peroxisome proliferative activated receptor, gamma, coactivator 1 alpha): chromatin immunoprecipitation assay, inferred by curator [GTRD, TRED]; PMID 27924024, 17202159
- Ptger2 (prostaglandin E receptor 2 (subtype EP2)): chromatin immunoprecipitation assay, inferred by curator [GTRD, TRED]; PMID 27924024, 17202159
- Ptgs2 (prostaglandin-endoperoxide synthase 2): chromatin immunoprecipitation assay, inferred by curator [GTRD, TRED, TRRUST]; PMID 17202159, 17186945, 29087512, 27924024
- Rarb (retinoic acid receptor, beta): chromatin immunoprecipitation assay, inferred by curator [GTRD, TRED]; PMID 27924024, 17202159
- Retn (resistin): chromatin immunoprecipitation assay, inferred by curator [GTRD, TRRUST]; PMID 12437985, 19126543, 27924024, 20360975, 29087512
- Sat1 (spermidine/spermine N1-acetyl transferase 1): chromatin immunoprecipitation assay, inferred by curator [GTRD, TRED]; PMID 27924024, 17202159
- Scand1 (SCAN domain-containing 1): chromatin immunoprecipitation assay, inferred by curator [GTRD, TRED]; PMID 27924024, 17202159
- Scarb1 (scavenger receptor class B, member 1): chromatin immunoprecipitation assay, inferred by curator [GTRD, TRED, TRRUST]; PMID 14752028, 17202159, 29087512, 27924024
- Scd1 (stearoyl-Coenzyme A desaturase 1): chromatin immunoprecipitation assay, inferred by curator [GTRD, TRED]; PMID 27924024, 17202159
- Scnn1g (sodium channel, nonvoltage-gated 1 gamma): chromatin immunoprecipitation assay, inferred by curator [GTRD, TRRUST]; PMID 16007095, 29087512, 27924024
- Senp2 (SUMO/sentrin specific peptidase 2): chromatin immunoprecipitation assay, inferred by curator [GTRD, TRED]; PMID 27924024, 17202159
- Serpine1 (serine (or cysteine) peptidase inhibitor, clade E, member 1): inferred by curator [TRRUST]; PMID 29087512, 16843437
- Slc22a1 (solute carrier family 22 (organic cation transporter), member 1): chromatin immunoprecipitation assay, inferred by curator [GTRD, TRED]; PMID 27924024, 17202159
- Slc26a1 (solute carrier family 26 (sulfate transporter), member 1): chromatin immunoprecipitation assay, inferred by curator [GTRD, TRED]; PMID 27924024, 17202159
- Slc27a1 (solute carrier family 27 (fatty acid transporter), member 1): chromatin immunoprecipitation assay, inferred by curator [GTRD, TRED, TRRUST]; PMID 17202159, 9933587, 29087512, 27924024
- Slc2a2 (solute carrier family 2 (facilitated glucose transporter), member 2): inferred by curator [TRRUST]; PMID 15886523, 29087512
- Sod2 (superoxide dismutase 2, mitochondrial): chromatin immunoprecipitation assay, inferred by curator [GTRD, TRRUST]; PMID 29087512, 17678635, 27924024
- Sorbs1 (sorbin and SH3 domain containing 1): inferred by curator [TRRUST]; PMID 29087512, 10734046, 9843961
- Sumo1 (small ubiquitin-like modifier 1): chromatin immunoprecipitation assay, inferred by curator [GTRD, TRED]; PMID 27924024, 17202159
- Trp53 (transformation related protein 53): chromatin immunoprecipitation assay, inferred by curator [GTRD, TRRUST]; PMID 29087512, 27924024, 14960510
- Ucp1 (uncoupling protein 1 (mitochondrial, proton carrier)): chromatin immunoprecipitation assay, inferred by curator [GTRD, TRED, TRRUST]; PMID 17202159, 9529258, 29087512, 27924024
- Ucp2 (uncoupling protein 2 (mitochondrial, proton carrier)): chromatin immunoprecipitation assay, inferred by curator [GTRD, TRED, TRRUST]; PMID 11150307, 20360005, 27924024, 17202159, 29087512
- Ucp3 (uncoupling protein 3 (mitochondrial, proton carrier)): chromatin immunoprecipitation assay, inferred by curator [GTRD, TRED, TRRUST]; PMID 20360005, 17202159, 29087512, 27924024
